Organism: Drosophila melanogaster
Source: FlyBase gene groups

Members (1):
- Josd (Josephin domain containing)

Gene group: Josephin deubiquitinases (JOSD-DUB)
Identifier: FBgg0000117
Parent terms: subgroup of Cysteine-type deubiquitinases (CYS-DUB)
